Set: CYP27B1
Species: Homo sapiens
Database: Harmonizome dataset Pathway Commons Protein-Protein Interactions
Description: cytochrome P450, family 27, subfamily B, polypeptide 1. This gene encodes a member of the cytochrome P450 superfamily of enzymes. The cytochrome P450 proteins are monooxygenases which catalyze many reactions involved in drug metabolism and synthesis of cholesterol, steroids and other lipids. The protein encoded by this gene localizes to the inner mitochondrial membrane where it hydroxylates 25-hydroxyvitamin D3 at the 1alpha position. This reaction synthesizes 1alpha,25-dihydroxyvitamin D3, the active form of vitamin D3, which binds to the vitamin D receptor and regulates calcium metabolism. Thus this enzyme regulates the level of biologically active vitamin D and plays an important role in calcium homeostasis. Mutations in this gene can result in vitamin D-dependent rickets type I. [provided by RefSeq, Jul 2008] (NCBI Entrez Gene Database, 1594)
Link: http://www.ncbi.nlm.nih.gov/gene/1594
Set type: interacting protein
Association: protein-protein associations from low-throughput or high-throughput protein-protein interaction data
Measurement: association by data aggregation

Genes (2):
E2F1, RB1
